Disease: SIMPSON-GOLABI-BEHMEL SYNDROME, TYPE 1
Species: Homo sapiens
Database: DisGeNET, all sources
UMLS: C0796154
Class: Disease or Syndrome

Score 0.3 or more (3):
GPC3, GPC4, RETSAT

Score below 0.1, mostly text-mined (41):
TNF, HPRT1, CXCL8, LEP, CCL2, ADIPOQ, FTO, ACTB, AFP, CD44, CDKN1C, CTNNB1, FGF1, GPC5, GHR, GPC1, HSPD1, HTC2, IFI16, IGF1, IGF2, ITGB3, PPARA, PPARG, MAPK3,
SLC2A4, TIMP3, UCP1, MFAP5, TNFSF10, APLN, GPC6, NAMPT, CAND2, HSPA14, COLGALT1, LMLN, HCA1, MIR107, MIR146A, POTEF
